ARC syndrome
Rattus norvegicus, Alliance of Genome Resources disease annotations

A syndrome that is characterized by congenital joint contractures, renal tubular dysfunction, cholestasis, severe failure to thrive, ichthyosis and a defect in platelet alpha-granule biogenesis and that has material basis in homozygous or compound heterozygous mutation in the VPS33B gene or homozygous or compound heterozygous mutation in the VIPAR gene on chromosome 14q24.3.

Identifier: DOID:0050763
Synonyms: ARCS; arthrogryposis multiplex congenita, renal dysfunction, and cholestasis; arthrogryposis, renal dysfunction, and cholestasis; Arthrogryposis, renal dysfunction and cholestasis (ARC) syndrome; ARTHROGRYPOSIS, RENAL DYSFUNCTION, AND CHOLESTASIS SYNDROME; arthrogryposis-renal dysfunction-cholestasis
Parent terms: is a autosomal recessive disease; is a arthrogryposis multiplex congenita; is a kidney failure; is a cholestasis; is a syndrome
Child terms with annotated genes: arthrogryposis, renal dysfunction, and cholestasis 1 (1); arthrogryposis, renal dysfunction, and cholestasis 2 (1)
Evidence codes: IEA electronic annotation

Associated genes (2):
- Vipas39 (VPS33B interacting protein, apical-basolateral polarity regulator, spe-39 homolog): implicated via orthology, IEA based on Vipas39 (Mmu), Vps16B (Dme)
- Vps33b (VPS33B, late endosome and lysosome associated): implicated via orthology, IEA based on Vps33B (Dme), Vps33b (Mmu), vps-33.2 (Cel)
